Disease: renal tubular transport disease
Species: Saccharomyces cerevisiae S288C
Database: Alliance of Genome Resources disease annotations
Description: Genetic defects in the selective or non-selective transport functions of the KIDNEY TUBULES.
Identifier: DOID:447
Synonyms: inborn renal tubular transport disorder; Kidney Tubular Transport, Inborn Error; Kidney Tubular Transport, Inborn Errors; Renal Tubular Transport Errors; renal tubular transport, inborn error; renal tubular transport, inborn errors
Parent terms: is a kidney disease; is a inherited metabolic disorder
Child terms with annotated genes: Liddle syndrome (1); Dent disease (1); renal hypomagnesemia 6 (1); renal hypomagnesemia 7, with or without dilated cardiomyopathy (1); X-linked nephrolithiasis type I (1); iminoglycinuria (1); Fanconi syndrome (1); renal tubular acidosis (5); pseudohypoaldosteronism (1); Renal Aminoacidurias (10); Familial Hypophosphatemia (1); renal glycosuria (4)
Evidence codes: IEA electronic annotation

Associated genes (1):
- GEF1 (Gef1p): implicated via orthology, IEA based on Clcn5 (Rno)

Further genes annotated to more specific terms (25):
- AVT4 (Avt4p)
- BCS1 (bifunctional AAA family ATPase chaperone/translocase BCS1)
- BOR1 (Bor1p)
- CUL3 (cullin CUL3)
- ERS1 (cystinosin-like protein ERS1)
- ESBP6 (Esbp6p)
- GTR2 (Gtr2p)
- IMA1 (oligo-1,6-glucosidase IMA1)
- IMA2 (oligo-1,6-glucosidase IMA2)
- IMA3 (oligo-1,6-glucosidase IMA3)
- IMA4 (oligo-1,6-glucosidase IMA4)
- IMA5 (oligo-1,6-glucosidase IMA5)
- MAL12 (alpha-glucosidase MAL12)
- MAL32 (alpha-glucosidase MAL32)
- MAM3 (Mam3p)
- MCH2 (Mch2p)
- MCH4 (Mch4p)
- MCH5 (riboflavin transporter)
- MEP2 (ammonium permease MEP2)
- MUP1 (Mup1p)
- MUP3 (Mup3p)
- RSP5 (NEDD4 family E3 ubiquitin-protein ligase)
- STV1 (H(+)-transporting V0 sector ATPase subunit a)
- VMA2 (H(+)-transporting V1 sector ATPase subunit B)
- VPH1 (H(+)-transporting V0 sector ATPase subunit a)
